Organism: Homo sapiens
Source: singleCellBase
Tissue: Thymus

Markers, PMID 32079746 (20):
ACTA1, ACTC1, CKM, COX6A2, CRYAB, DES, KLHL41, MEG3, MYL1, MYL11, MYL5, MYOG, NEB, NNAT, PDLIM3, TNNC2, TNNI2, TNNT3, TPM2, TTN

Cell type: Tec(myo), Thymus
Papers: A cell atlas of Human thymic development defines T cell repertoire formation
